# MESP1 (mesoderm posterior bHLH transcription factor 1)

Organism: Homo sapiens
Source: ChEA3 tissue library, fibroblast
Content: genes co-expressed with the factor in samples of this tissue

Co-expressed genes (300):
COX7B, POLR2L, POLR2J, COXFA4, UQCR10, RP11-179A10.2, RHEB, LSM3, TMA7, POMP, PNRC2P1, RPEL1, GMFB, USP8, MRPL57, MRPS21, GADD45GIP1, COX5B, RP11-130L8.3, UQCC3, PFDN4, SNRPB2, OSBPL6, DUT, NDUFB6,
UQCRFS1, SDHAF2, PPP2R5D, SOD1, RP11-734E19.1, SUMO2, RP11-324H7.1, AP000568.2, CISD2, NABP1, MRPS14, RGS16, RPA3, SNRPD3, UPF3AP2, TUSC2, SERF1A, EIF5AL1, ADIRF, MRPL17, SERF2, POLE4, BUB3, C5orf63, DNAJC15,
DNAJC19, TXN, NOL7, YIPF4, MAMDC4, RPL36AL, KGD4, CETN2, RP3-445O10.1, MRPL14, HYPK, BLOC1S1, SNRPF, ARL3, SEM1, FTH1, RBX1, PSMD8, NCALD, FKBP3, MEA1, DDA1, FDX1, RBM8A, RCN2,
SNX22, MRPL19, C1D, ELOC, MGMT, IER3IP1, RSPH9, MCMDC2, P2RY11, PHB1, NUPR1, ATP5MC3, CFL1, NENF, RPP25, SELENOK, CASKIN1, PIN4, RP11-484L7.1, STMP1, SLC60A2P1, DERL2, RP11-290O12.1, COX20, TUSC1,
SLA2, NMT1, CSTB, PTPMT1, UBE2L3, RAB4A, FAM162A, TOMM22, C1QTNF2, CPB1, VCF2, UBE2S, TRAPPC3, PSMB2, FOXD2, AGBL5, AIMP1, REEP5, TAF12, NTMT1, ZFAND6P1, COX17, VAPA, ACOT13, AC027612.6,
NUDCD2, BRK1, ADI1, CISD1, MPLKIP, RHCE, JSRP1, SRA1, CCN6, SVIP, BID, SMIM10L1, FSCN3, TIMM44, EMC3, DNAJC30, GTF2H5, NACA4P, TMEM223, CHCHD1, UQCR11, C12orf75, GCSH, NR0B1, DDTL,
LCMT2, RP1-153P14.3, SERP1, NDUFA6, HPCA, PRICKLE4, C22orf39, SON, MRPL13, MRPL50, DIMT1, EIF2B2, MIF4GD, POLR2K, GEMIN7, SNRPD1, C14orf39, ARHGEF10, ERVK3-1, CACYBP, ATP5F1E, RABIF, H3-3A, RAMAC, SAP18,
GNG11, DGKG, DRG1, DPH3, MESD, ERG28, UBE2N, MKKS, SENP5, RNF114, FDX2, TP53RK, SELENOT, PGP, CWC15, MSRB2, XTBD1, SMDT1, NDUFS6, PTRH1, DHRSX, PSMC2, KCP, RP11-96L14.7, SMIM7,
UFM1, CNNM2, GTF2E2, COA8, RNF24, ARL2-SNX15, RPL12P13, TEX22, CDK4, HDDC3, C17orf67, TIMM9, NSL1, C1orf52, NSFL1C, C14orf119, ARL5A, RP11-345J4.5, RPL10AP6, MRPL35, CRIPT, DMAC1, TMED2, NTNG1, IFT57,
RP11-493E3.1, NDN, MDH2, GGACT, DNALI1, HEBP2, TCEA1P2, PTPRN2, RP1-66C13.4, RNF168, CABP7, SLC25A53, HS3ST1, DNAJC8, SELENOH, C15orf61, PDCD2, LSM6, TIMM8A, TIMM13, ELOB, UQCC5, DNAJA1, FH, ADK,
RTF1, MED28, TMBIM6, UQCRQ, CFD, XXBAC-BPG248L24.12, C9orf40, MYCBP, UQCRB, RP11-844P9.2, LYRM4, NTPCR, PMS2, CENPP, COMMD6, HMSD, SCCPDH, FAHD2A, ATXN10, CFAP90, COX16, PNO1, SPTSSA, ARLN, SNX8,
FUNDC1, SNRNP25, NDUFA2, NDFIP1, TPM4P1, BLOC1S4, TBCAP3, LIAT1, TXNDC17, MNAT1, C1orf21, PTCD1, RWDD1, OR7E38P, MRGBP, SRP14, ENSA, RP11-468E2.2, SUMO1, RAB8A, PCLAF, ABT1, UQCC2, COX6C, TXNL4A
